# cysteamine dioxygenase activity (GO:0047800)

Organism: Homo sapiens
Source: miEAA, GO Annotations indirect mature

microRNAs (68):
hsa-miR-6722-3p, hsa-miR-548ba, hsa-miR-511-3p, hsa-miR-4310, hsa-miR-125a-3p, hsa-miR-5589-5p, hsa-miR-34a-5p, hsa-miR-7157-5p, hsa-miR-205-3p, hsa-miR-1279, hsa-miR-625-5p, hsa-miR-5007-3p, hsa-miR-4716-3p, hsa-miR-6798-5p, hsa-miR-30d-5p, hsa-miR-5001-3p, hsa-miR-128-3p, hsa-miR-8055, hsa-miR-6790-3p, hsa-miR-495-5p, hsa-miR-6821-3p, hsa-miR-30a-5p, hsa-miR-30c-5p, hsa-miR-1207-5p, hsa-miR-3145-3p,
hsa-miR-512-3p, hsa-miR-496, hsa-miR-4725-3p, hsa-miR-624-3p, hsa-miR-101-3p, hsa-miR-7-5p, hsa-miR-6778-3p, hsa-miR-378a-5p, hsa-miR-3140-3p, hsa-miR-619-5p, hsa-miR-6894-3p, hsa-miR-6780b-5p, hsa-miR-6721-5p, hsa-miR-4789-3p, hsa-miR-29c-3p, hsa-miR-4271, hsa-miR-548ag, hsa-miR-552-3p, hsa-miR-7151-3p, hsa-miR-99a-5p, hsa-miR-5089-5p, hsa-miR-4731-5p, hsa-miR-4666a-5p, hsa-miR-6506-5p, hsa-miR-382-5p,
hsa-miR-4763-3p, hsa-miR-4760-3p, hsa-miR-764, hsa-miR-3934-5p, hsa-miR-122-5p, hsa-miR-6794-5p, hsa-miR-6747-3p, hsa-miR-6504-3p, hsa-miR-4763-5p, hsa-miR-30b-5p, hsa-miR-30e-5p, hsa-miR-6077, hsa-miR-1909-3p, hsa-miR-8087, hsa-miR-570-5p, hsa-miR-499a-5p, hsa-miR-4432, hsa-miR-548ai
